Organism: Homo sapiens
Source: ChEA3 tissue library, liver
Content: genes co-expressed with the factor in samples of this tissue

Co-expressed genes (300):
LRIG2, PKD2L2, ZNF670-ZNF695, DET1, GTF2IP12, PCDHA4, ZNF844, ZNF674, AC073052.1, RRN3P3, ZNF493, RP11-1023L17.1, DNM1P38, UGT2A2, RPL23AP50, CASQ2, NDUFB4P9, RPL7AP60, RP11-25L5.2, USP6, ABRAXAS1, DADB-127H9.10, RP11-395L14.17, CEP63, SPDYE8,
GYG1P2, HNRNPA1P68, XXBAC-BPGBPG34I8.2, EXOC7P1, TAS2R14, ZNF519, RP3-511B24.5, RP11-694I15.7, CYB5R4, RP11-295D4.7, MTND3P1, SPDYE9, SCB-64M4.1, TMEM95, ZNF260, RP11-478H16.1, LRRC74B, GCNT1P1, AC002519.6, ZNF480, DAZ1, PIWIL2, UCMA, RP11-534I8.1, CMSS1,
TTC5, ZNF708, NPIPB8, ZNF280D, MCF2L2, CTD-2554C21.2, ADGRD2, ANKRD36, HELT, ERCC6L2, RP11-226E21.4, ZNF254, RP11-58E21.1, ZNF586, TVP23C, DISP2, ZBTB24, RP11-478C6.5, ZNF101, DAMA-236L13.20, BMS1P1, AC008072.1, RP1-200G19.1, MROH8, MTND4P32,
SLC4A5, ZNF571, ZNF891, EFCAB3, ZNF736, GOLGA6L17P, GLB1L3, HELB, SMG1P5, CROCCP3, LRRC37BP1, NPAP1, ZNF548, AC105052.1, KRABD4, RP1-102E24.6, WARS2, ANOS1, ZNF141, AGAP5, RP11-334A14.2, HMGB1P14, HDC, ZNF829, RP5-1063M23.3,
ZNF383, ZNF766, CRYZP1, KRABD5, ZNF154, ZNF529, ZNF793, EPC1, OLA1P3, CSPG4P12, RP13-13A3.1, ZNF287, DNAH14, USP49, SMYD4, FAM149B1, RP11-551L14.4, LIPT1, FSD1L, HNRNPA3P9, ZNF225, GADL1, ZNF549, PRAC1, SMG1P2,
ZC3H11D, AF165138.7, CFAP92, ZNF431, SPDYE11, TMEM182, RP11-2H8.3, SRGAP3, CTD-2026D20.3, MGAT4C, POU5F2, OR11M1P, ZNF555, RP11-646I6.3, AF196972.3, RP11-33B1.1, PUS7L, POM121B, RP11-9J18.1, ZNF774, SPDYE15, IGFL4, AL023806.1, ZNF382, LRP2BP,
ZC3H6, RP11-98J23.1, DDHD1, MGAT4EP, RP11-316K19.3, EFCAB12, SPEF2, ACOT11, AC156455.2, CCDC122, TMEM209, APOL4, PDP2, UNC80, CREB1, CTD-2206N4.4, HNRNPA1P49, NAA16, RP11-1280N14.3, DYNAP, ATCAY, RP11-316J7.4, CLLU1, AK9, EPB41L4A,
ZNF200, SMAD2, RP11-153M7.3, CCSER1, SCOCP1, CHST6, KRT18P31, RP11-490D19.8, ZNF19, SLC14A2, EEF1B2P7, PCSK7, HLA-L, CAPS2, LASP1NB, KNOP1P2, FGF13, ZNF91, SCG3, C2orf92, THUMPD1, PPP2R2B, RP11-849H4.2, TYW5, BCLAF3,
RP11-484L7.2, EFCAB5, BANP, INTU, KIR3DX1, CCDC148, RP11-252A24.2, RP11-169L17.3, ZSCAN30, TOGARAM2, METTL6, NANOG, RBM28, WTIP, SEPTIN14P19, ZNF605, CFAP141, ATAD2B, SHPRH, ZNF765, LDHAL6CP, MED6, ETV7, GAPDHP45, RP11-307A17.2,
CYB5R5, ADCY2, LINC01347, TULP4, KCNK6, RSPH10B2, TMEM68, ZNF43, ZNF322, NPM1P2, LDHAL6EP, ZNF566, PKD1L2, RP11-74M13.4, NPM1P26, ZNF585A, DNAJB14, TMEM236, RPS6KA5, CXXC4, GUSBP1, CTDSPL2, SETMAR, HTN1, RP11-588F10.1,
RP11-134E15.1, LCORL, ZNF417, HNRNPA1P54, FPGT-TNNI3K, XKR4, INSL6, RP5-1021I20.4, SMG1P6, HEATR3, CTD-2568A17.1, USP3, ZNF562, MRPS31P5, ZNF273, ZNF551, FAM227A, KIAA2012, UHRF2P1, ZNF445, RP11-453N18.1, NOS1, PRR4, RP11-10O17.1, MCM9,
RP11-270B14.1, PIK3C3, ANKRD20A5P, TBC1D32, MCPH1, FOXP2, AC145212.2, XKR5, PDZD9, ZNF460, RP11-504P24.3, ANKRD20A3P, PARGP1, POLR1HASP, RP3-449O17.1, TAF1, RP11-64D22.1, SLC71A3P, TSPAN10, TAS2R19, ADAMTSL3, SULT1C5P, FRG1CP, RGR, ZNF808

Transcription factor: ZNF675 (zinc finger protein 675)
